platelet alpha granule organization (GO:0070889)
Homo sapiens, miEAA, GO Annotations indirect mature

microRNAs (4):
hsa-miR-15a-5p, hsa-miR-15b-5p, hsa-miR-16-5p, hsa-miR-195-5p
